Organism: Homo sapiens
Source: Harmonizome dataset HPO Gene-Disease Associations
Set type: phenotype
Association: gene-phenotype associations by mapping disease genes to disease phenotypes
Measurement: association by data aggregation

Genes (765):
DNAI2 NAGA ODAD1 TFAP2B TRIM32 RAB3GAP2 HDAC8 IFT172 MGAT2 IFT27 MPLKIP HADHA PMM2 SGCD POMT2 ARHGAP31 IFT122 EVC2 FBXL4 TLR4 GYS1 CSPP1 TAFAZZIN TBX4 GBA1
DSG2 AARS2 FGF23 HES7 PORCN NKX2-1 NEU1 ARVCF MKKS BUB1 DDX11 DHCR7 NAGLU PKP2 KCNJ8 MEIS2 NDUFAF2 PEX11B GPC4 CCDC22 TCTN1 SHH SMCHD1 IRX5 MT-ND1
HGSNAT TNNT2 PEX12 COX10 CEP57 FOXC2 SNX10 NRXN1 FGF20 TMCO1 LTBP2 RFC2 AMER1 JUP NDUFAF3 FHL1 NDUFS4 CFC1 NDUFV1 RBP4 PIEZO2 NDUFS1 ACTN2 BMPR2 NOTCH1
ROR2 BCS1L LETM1 TPM3 SPRY4 ELN NSD2 SLC25A3 IDS B3GAT3 IGF2 LZTFL1 CHRNA1 PROK2 CD96 B4GALT7 MED13L NF1 FOXRED1 NKX2-6 RAB23 PEX13 FASTKD2 B3GLCT TBX1
TREX1 SNAP29 RPL5 ACADS RBPJ EMG1 RBCK1 NSMF MTFMT TCTN2 PDGFRA SOS1 LBR CHRND MMP2 DMPK MYOZ2 SLC25A4 PKD1 POLG SLC2A10 RAD51C ZMYND10 FGFR2 SEMA3A
ALMS1 CAV1 TWIST1 RMND1 NSDHL CACNA1D ZNF469 FHL2 HPS1 SMAD4 BBS1 RARB CHRNG HGD IFT80 LIG4 HSPG2 TBX2 COX6B1 BBS2 SMARCE1 PSEN1 AGGF1 SMARCB1 CTNND2
UBE3B GATAD1 STK4 EOGT LIAS NRAS FXN RBM10 CHKB CPT2 BRAF NDUFV2 TCIRG1 MT-CO2 IL10 ZDHHC9 FADD FLNB PEX1 PDE6D LDB3 SHANK3 ADNP ALG1 HADH
ACAD8 GATA1 ABCC6 WNT5A FKTN FGFR1 ANKS6 DUSP6 GTF2I TNXB H19 GPC6 AHCY TGFBR1 SEMA5A EPG5 RPS6KA3 FANCM IL17RD HLA-DPB1 RYR2 SDHA PIGO TACR3 AKT1
CFAP53 DNAAF2 DNAAF5 BBS12 TPK1 PRPS1 DNAH11 CYP24A1 EVC PEX14 SPEG COL3A1 MTO1 ANK1 CTCF DSC2 POMT1 CFTR CPLANE1 HJV FOXC1 CLIP2 ACTB DNAAF19 SF3B4
TTC8 ATP6V0A2 FLRT3 KCNQ1OT1 PCNT TBC1D24 DYNC2I2 COMT KCNAB2 DNASE1L3 FANCE NEK8 NELFA TAF2 CAV3 SH3PXD2B DOCK6 SCN5A PIGN LAMP2 PEX5 PEX19 VANGL1 RMRP PIK3R2
GTF2IRD1 PSEN2 C4A LMNA ZMPSTE24 DES FOXF1 ANOS1 DNAL1 BOLA3 COL2A1 G6PC3 ZEB2 RB1 SLC19A2 DNAAF11 OTX2 MYH6 TCTN3 TTC7A IL23R FTO ECE1 B3GALT6 PEX7
NKX2-5 COL18A1 TMPO MLX NUBPL PDSS1 ZNF423 HAMP NSUN2 MED12 SOX9 PTF1A HBB SGCA RBM8A STAMBP VPS33B IL12B FANCA GDF6 MT-TL1 MYLK2 COL5A2 MT-TS2 GJA1
RPL11 RAD21 MT-ND5 COL1A2 FGFR3 DHODH ARL2BP CDKN1C CHN1 WFS1 NDUFS6 VIPAS39 SKI SGSH SALL1 KDM6A TWNK AMMECR1 HIRA PLOD1 B9D1 RPGRIP1L AGA MYL3 RPL15
ERCC4 MRPS16 TXNRD2 HOXA13 ATRX PEX3 BBS9 ACVR2B ODAD2 RPL35A TPM1 POLR1D PEX26 SGCG NDUFAF1 RPS19 JAG1 TMEM70 CHL1 TBX3 SNIP1 TCAP NDUFS3 ADAMTS10 HYLS1
CPT1A GATA5 FANCL FUZ TMEM126A ACADVL ATP5F1E VPS13A B9D2 ARSB INPP5E MT-TE SETBP1 CLCN7 VWF XYLT1 CRELD1 SOX10 PHGDH CBS EYA4 FANCB FGF17 IGBP1 TSC1
PTEN MGP PRKAR1A JPH2 GJB3 RAPSN SHOC2 SYNE2 SLCO5A1 UBR1 SLC22A5 FANCI SRCAP COQ2 ACTC1 TRIM37 DYNC2H1 CISD2 DNAH5 CC2D2A CHD7 ACAD9 HESX1 PIGA BBS5
GJA5 SSTR5 TNFSF11 WT1 SLC25A20 PTPN11 ARL6 PTPN14 MMUT RPL26 PRG4 CREBBP ASXL1 FRAS1 ARID1A GABRD SLC29A3 CANT1 TGFB1 SYNE1 ERBB3 NDUFAF4 HBA1 LTBP4 FBLN5
VPS13B SOX3 POLR1C NIPBL NOD2 UPF3B STAT4 IGFBP7 PIGT TMEM138 EXT1 ABCD4 SOX2 SELENON TNNI3 BCR MKS1 AIP MT-TW TRIP11 MYCN MRPL44 ITGA8 TAB2 MAP2K1
GMPPB ARL13B SKIC3 SMC3 COX14 TBX22 ZIC3 DCAF8 TBX20 DNAJC19 GLI3 SPAG1 NDUFAF5 BUB3 SOX11 MT-TQ MYH7 WDR11 SCARB2 LFNG DPM3 PQBP1 BCOR MYOT ADK
KCNE5 DLL3 HRAS SEMA3E GRIP1 COL11A1 KIF11 COL11A2 MYPN TGFBR2 NDUFA11 ABCD3 ABCA1 MT-CO3 RET SMC1A TMEM231 HDAC4 TLL1 SMAD6 MESP2 KRAS TGFB3 MEOX1 HADHB
GLA COQ9 MT-ND4 TCOF1 KIF7 CHST3 DUX4 PRTN3 NDUFB3 ACSL4 AGK IL12RB2 PALB2 LMBR1 GUSB MT-ND6 MPST MEGF8 KANSL1 PIGL PUF60 ACTG2 AGL GP1BB FANCF
RAF1 PRDM16 VCL CCDC40 ARX GALNS TNNC1 SH2B1 DNAAF3 FBN1 EFEMP2 BTK LRP5 GATA3 FKRP HIBCH MID1 PRKAG2 DNAI1 FGD1 LAMA4 GJB4 WDR35 PGM1 MPL
BBS4 HBA2 SMARCA2 AHI1 MIF FANCC HCCS ACTA1 SULF1 KLF1 RBM20 CCND2 TACO1 KAT6B KISS1R PRRX1 RPGRIP1 SMN1 GATA6 MT-TS1 FGF8 MRPL3 DMD HOXD13 GPC3
IDH2 NDUFA1 MYL2 PTPN22 SCO2 ATIC CCDC39 MYBPC3 EXT2 CITED2 PRDM5 OFD1 TBL2 MEFV BUB1B CRKL GNPTAB DHCR24 PCCB CRBN THOC6 WASHC5 PEX16 NODAL MLYCD
MT-CO1 WDPCP ALX3 CHRNA7 HFE COA5 STRADA PROKR2 YARS2 GNPTG ANKRD11 FANCD2 EZH2 CNTN4 GDF3 TP63 A2ML1 HLA-B IDUA FOS BAG3 BMP2 GLB1 PCCA ABCC9
SP7 CALR3 CHST14 KMT2D HPGD TSFM MGME1 BAZ1B TSC2 ARID1B MAPK1 AKT3 HSD17B10 INVS DOLK TTR RIT1 DTNA NFIX MT-TH FAH UFD1 C12orf57 TMEM67 CFAP298
BPNT2 FEZF1 DNAAF4 COL7A1 NSD1 SGCB CRYAB DSG1 COL5A1 FMR1 RAI1 TTPA COG7 SMARCA4 FBN2 TTN COL1A1 CCBE1 NDUFB9 TNFRSF1A NAA10 BRIP1 SALL4 FAT4 XK
HS6ST1 PIK3CA CSRP3 PLN COX7B D2HGDH ZFPM2 DSE ADAMTSL2 TMEM237 IL6 PSAT1 GNAS ATPAF2 CTLA4 MRPS22 MAP2K2 TGFB2 NPHP3 BBS10 LRP2 GSN SDHAF1 NOTCH2 FIG4
TBX6 RECQL4 FRG1 DPM1 NEK1 SIM1 TRPS1 PAX3 RIPK4 LIMK1 PEX10 GDF1 DSP GNS AGPAT2 NPHP1 BRCA2 BSCL2 CEP41 ADCY5 UMPS MT-TF EFTUD2 CBL GATA4
DYNC2I1 ESCO2 MT-TK DLD SLX4 DNAAF1 PET100 PEX6 FLII NDUFS2 STRA6 MYH11 MMP14 SNX3 FREM2 GBE1 SBDS CEP290 EHMT1 SMAD3 COX20 TPI1 BBS7 PEX2 FLNA
FANCG CCNQ PITX2 NEXN ELAC2 SLC26A2 DNMT3A PHYH NR2F2 TBX5 PNPLA2 RNU4ATAC TMEM216 CHRM3 TMEM43

Gene set: malformation of the heart and great vessels
Link: http://compbio.charite.de/hpoweb/showterm?id=HP:0002564
